Organism: Mus musculus
Source: miEAA, GO Annotations indirect mature

microRNAs (3):
mmu-miR-30e-5p mmu-miR-340-5p mmu-miR-9-5p

microRNA set: optic cup formation involved in camera-type eye development (GO:0003408)
